Organism: Drosophila melanogaster
Source: Gene Ontology annotations
Aspect: cellular component
Evidence codes: IDA direct assay

Genes annotated directly (1):
- CG13032 (uncharacterized protein): is active in, IDA (part of FBbt:00004954) PMID:40492112

GO term: axonemal central pair
Part of the axoneme consisting of the inner two microtubule doublets of the 9+2 axoneme occurring in most motile cilia.
Identifier: GO:0097540
Synonyms: axonemal microtubule central pair; axoneme central pair; axoneme microtubule central pair
Parent terms: is a cellular anatomical structure; part of axonemal central apparatus
